IL5
Homo sapiens, NetPath, ConsensusPathDB

Genes (48):
- PTK2B (protein tyrosine kinase 2 beta)
- JAK2 (Janus kinase 2)
- STAT5B (signal transducer and activator of transcription 5B)
- RACK1 (receptor for activated C kinase 1)
- DNM2 (dynamin 2)
- SDCBP (syndecan binding protein)
- FOXO3 (forkhead box O3)
- CBL (Cbl proto-oncogene)
- HCLS1 (hematopoietic cell-specific Lyn substrate 1)
- RPS6KA1 (ribosomal protein S6 kinase A1)
- SHC1 (SHC adaptor protein 1)
- STAT5A (signal transducer and activator of transcription 5A)
- IL2RB (interleukin 2 receptor subunit beta)
- LYN (LYN proto-oncogene, Src family tyrosine kinase)
- CRKL (CRK like proto-oncogene, adaptor protein)
- HRAS (HRas proto-oncogene, GTPase)
- CTNNB1 (catenin beta 1)
- NFKB1 (nuclear factor kappa B subunit 1)
- PRKCD (protein kinase C delta)
- PTPN11 (protein tyrosine phosphatase non-receptor type 11)
- UNC119 (unc-119 lipid binding chaperone)
- ALOX5 (arachidonate 5-lipoxygenase)
- HCK (HCK proto-oncogene, Src family tyrosine kinase)
- STAT1 (signal transducer and activator of transcription 1)
- JUN (Jun proto-oncogene, AP-1 transcription factor subunit)
- SOCS1 (suppressor of cytokine signaling 1)
- ELK1 (ETS transcription factor ELK1)
- BAX (BCL2 associated X, apoptosis regulator)
- IL5 (interleukin 5)
- RAPGEF1 (Rap guanine nucleotide exchange factor 1)
- YWHAZ (tyrosine 3-monooxygenase/tryptophan 5-monooxygenase activation protein zeta)
- SOS1 (SOS Ras/Rac guanine nucleotide exchange factor 1)
- CSF2RB (colony stimulating factor 2 receptor subunit beta)
- STAT3 (signal transducer and activator of transcription 3)
- SOX4 (SRY-box transcription factor 4)
- PIK3CG (phosphatidylinositol-4,5-bisphosphate 3-kinase catalytic subunit gamma)
- MAPK14 (mitogen-activated protein kinase 14)
- RAF1 (Raf-1 proto-oncogene, serine/threonine kinase)
- JAK1 (Janus kinase 1)
- MAP2K2 (mitogen-activated protein kinase kinase 2)
- IL5RA (interleukin 5 receptor subunit alpha)
- GRB2 (growth factor receptor bound protein 2)
- NFKBIA (NFKB inhibitor alpha)
- PLA2G4A (phospholipase A2 group IVA)
- GSK3B (glycogen synthase kinase 3 beta)
- ATF2 (activating transcription factor 2)
- GSK3A (glycogen synthase kinase 3 alpha)
- SYK (spleen associated tyrosine kinase)
